Set: cell differentiation in hindbrain
Species: Danio rerio
Database: FishEnrichr library Phenotype GeneRIF Predicted zscore
Set type: genes predicted for the term from their co-expression with genes already linked to it

Genes (62):
- her5 (hairy-related 5)
- hdac1 (histone deacetylase 1)
- gdf3 (growth differentiation factor 3)
- fbl (fibrillarin rRNA 2'-O-methyltransferase)
- hsp90aa1.2 (heat shock protein 90 alpha family class A member 1, tandem duplicate 2)
- tnni1a (troponin I type 1a (skeletal, slow))
- pcdh1g18 (protocadherin 1 gamma 18)
- elavl1a (ELAV like RNA binding protein 1a)
- tp53 (tumor protein p53)
- cxcr4a (C-X-C motif chemokine receptor 4a)
- snai1a (snail family zinc finger 1a)
- gas7a (growth arrest specific 7a)
- ddx39ab (DExD-box helicase 39Ab)
- pth1b (parathyroid hormone 1b)
- snw1 (SNW domain containing 1)
- vrtn (vertebrae development associated)
- rbpja (recombination signal binding protein for immunoglobulin kappa J region a)
- tdgf1 (teratocarcinoma-derived growth factor 1)
- rac1a (Rac family small GTPase 1a)
- snu13b (SNU13 homolog, small nuclear ribonucleoprotein b (U4/U6.U5))
- aicda (activation induced cytidine deaminase)
- med10 (mediator complex subunit 10)
- ezh2 (enhancer of zeste 2 polycomb repressive complex 2 subunit)
- pnrc2 (proline-rich nuclear receptor coactivator 2)
- ccnd1 (cyclin D1)
- cdc6 (cell division cycle 6 homolog (S. cerevisiae))
- asb11 (ankyrin repeat and SOCS box containing 11)
- noto (notochord homeobox)
- stm (starmaker)
- pth4 (parathyroid hormone 4)
- zic2b (zic family member 2 (odd-paired homolog, Drosophila) b)
- dhx16 (DEAH-box helicase 16)
- pou5f3 (POU domain, class 5, transcription factor 3)
- apela (apelin receptor early endogenous ligand)
- bmp7a (bone morphogenetic protein 7a)
- prrc1 (proline-rich coiled-coil 1)
- dkc1 (dyskerin pseudouridine synthase 1)
- slc43a1a (solute carrier family 43 member 1a)
- tbx16 (T-box transcription factor 16)
- cdt1 (chromatin licensing and DNA replication factor 1)
- chrd (chordin)
- cc2d2a (coiled-coil and C2 domain containing 2A)
- foxi1 (forkhead box i1)
- pnn (pinin, desmosome associated protein)
- sox11b (SRY-box transcription factor 11b)
- dvl2 (dishevelled segment polarity protein 2)
- vox (ventral homeobox)
- kcnip3b (potassium voltage-gated channel interacting protein 3b)
- ndr2 (nodal-related 2)
- nipblb (NIPBL cohesin loading factor b)
- mych (myelocytomatosis oncogene homolog)
- cyp21a2 (cytochrome P450 family 21 subfamily A member 2)
- fgf5 (fibroblast growth factor 5)
- sox3 (SRY-box transcription factor 3)
- sall4 (spalt-like transcription factor 4)
- ctcf (CCCTC-binding factor (zinc finger protein))
- akap12b (A-kinase anchoring protein 12b)
- wnt11 (wingless-type MMTV integration site family, member 11)
- terf2ip (telomeric repeat binding factor 2, interacting protein)
- has2 (hyaluronan synthase 2)
- irx7 (iroquois homeobox 7)
- etv5b (ETS variant transcription factor 5b)
